# progressive supranuclear palsy

Organism: Danio rerio
Source: Alliance of Genome Resources disease annotations
Evidence codes: IEA electronic annotation

A movement disease that is characterized by serious and progressive problems with control of gait and balance, along with complex eye movement and thinking problems. It involves gradual deterioration and death of specific volumes of the brain.

Associated genes (12):
- zgc:101040 (zgc:101040): implicated via orthology, IEA based on NAT2 (Hsa)
- si:rp71-1f1.5 (si:rp71-1f1.5): implicated via orthology, IEA based on NAT2 (Hsa)
- sod1 (superoxide dismutase 1, soluble): marker via orthology, IEA based on SOD1 (Hsa)
- si:dkey-78a14.4 (si:dkey-78a14.4): implicated via orthology, IEA based on NAT2 (Hsa)
- map2k6 (mitogen-activated protein kinase kinase 6): implicated via orthology, IEA based on MAP2K6 (Hsa)
- ogg1 (8-oxoguanine DNA glycosylase): marker via orthology, IEA based on OGG1 (Hsa)
- si:dkey-78a14.5 (si:dkey-78a14.5): implicated via orthology, IEA based on NAT2 (Hsa)
- tardbpa (TAR DNA binding protein a): marker via orthology, IEA based on TARDBP (Hsa)
- maptb (microtubule-associated protein tau b): implicated via orthology, IEA based on MAPT (Hsa)
- zgc:103601 (zgc:103601): implicated via orthology, IEA based on NAT2 (Hsa)
- tardbpb (TAR DNA binding protein b): marker via orthology, IEA based on TARDBP (Hsa)
- mapta (microtubule-associated protein tau a): implicated via orthology, IEA based on MAPT (Hsa)

Identifier: DOID:678
Synonyms: Familial Progressive Supranuclear Palsy; Progressive Supranuclear Ophthalmoplegia; progressive supranuclear palsies; PSP; Richardson's Syndrome; Richardson Syndrome
Parent terms: is a movement disease; is a ophthalmoplegia; is a basal ganglia disease; is a tauopathy
